Pathway: Wolman disease pathway
Species: Rattus norvegicus
Database: Rat Genome Database Pathway Ontology annotations
Description: A severe form of lipid storage disease in infants caused by deficiency of acid lipase.
Identifier: PW:0001586
Synonyms: Acid esterase deficiency pathway; Acid lipase deficiency pathway; Wolman's disease pathway; Wolman's or triglyceride storage type III disease pathway; Wolman xanthomatosis pathway; Xanthomatosis, familial pathway
Parent terms: is a cholesterol ester storage disease pathway
Evidence codes: ISO sequence orthology

Genes annotated directly: ISO from SMPDB (22):
Acat2, Cyp51, Dhcr24, Ebp, Fdft1, Fdps, Ggps1, Hmgcr, Hmgcs1, Hsd17b7, Idi1, Lipa, Lss, Msmo1, Mvd, Mvk, Nsdhl, Pmvk, Sc5d, Soat1, Sqle, Tm7sf2
